Organism: Homo sapiens
Source: miEAA, NPInter mature

microRNAs (5):
hsa-miR-143-3p hsa-miR-296-3p hsa-miR-485-3p hsa-miR-6088 hsa-miR-6884-5p

microRNA set: NONHSAG018206
